microRNA set: regulation of Rho-dependent protein serine/threonine kinase activity (GO:2000298)
Species: Homo sapiens
Database: miEAA, GO Annotations indirect mature

microRNAs (32):
hsa-miR-519d-3p, hsa-miR-4706, hsa-miR-4692, hsa-miR-33b-3p, hsa-miR-515-3p, hsa-miR-486-3p, hsa-miR-6893-5p, hsa-miR-6825-5p, hsa-miR-1-3p, hsa-miR-4269, hsa-miR-6836-3p, hsa-miR-6721-5p, hsa-miR-1228-5p, hsa-miR-6729-5p, hsa-miR-139-3p, hsa-miR-3692-5p, hsa-miR-940, hsa-miR-1287-5p, hsa-miR-4514, hsa-miR-6808-5p, hsa-miR-6778-3p, hsa-miR-4649-5p, hsa-miR-6791-3p, hsa-miR-4287, hsa-miR-519e-3p,
hsa-miR-6829-3p, hsa-miR-4685-3p, hsa-miR-4781-5p, hsa-miR-766-5p, hsa-miR-6715b-5p, hsa-miR-3135b, hsa-miR-7106-5p
